Favorable prognostic genes in Stomach Adenocarcinoma (TCGA)
Homo sapiens, Human Protein Atlas

Genes (65):
- ADAT3 (adenosine deaminase tRNA specific 3): (potential, p 2.20e-4)
- AHCYL2 (adenosylhomocysteinase like 2): (potential, p 8.67e-4)
- ASF1B (anti-silencing function 1B histone chaperone): (potential, p 4.21e-4)
- BICDL1 (BICD family like cargo adaptor 1): (potential, p 9.31e-5)
- BRI3BP (BRI3 binding protein): (potential, p 6.04e-4)
- CCDC146 (coiled-coil domain containing 146): (potential, p 7.59e-4)
- CCNO (cyclin O): (potential, p 5.52e-4)
- CFAP73 (cilia and flagella associated protein 73): (potential, p 3.29e-5)
- CHAF1A (chromatin assembly factor 1 subunit A): (potential, p 6.18e-5)
- CHMP7 (charged multivesicular body protein 7): (potential, p 9.55e-4)
- CLRN3 (clarin 3): (potential, p 2.55e-4)
- CLSPN (claspin): (potential, p 4.91e-4)
- CRACR2B (calcium release activated channel regulator 2B): (potential, p 7.28e-4)
- DEGS2 (delta 4-desaturase, sphingolipid 2): (potential, p 9.92e-4)
- DGKQ (diacylglycerol kinase theta): (potential, p 3.48e-4)
- E2F2 (E2F transcription factor 2): (potential, p 9.00e-4)
- EFNA3 (ephrin A3): (potential, p 6.52e-4)
- ENTPD2 (ectonucleoside triphosphate diphosphohydrolase 2): (potential, p 5.73e-4)
- ENTPD8 (ectonucleoside triphosphate diphosphohydrolase 8): (potential, p 9.88e-4)
- ETV2 (ETS variant transcription factor 2): (potential, p 2.75e-4)
- FAAH (fatty acid amide hydrolase): (potential, p 1.88e-4)
- FEM1A (fem-1 homolog A): (potential, p 6.69e-4)
- FUT2 (fucosyltransferase 2 (H blood group)): (potential, p 6.43e-4)
- GINS4 (GINS complex subunit 4): (potential, p 8.54e-4)
- GUF1 (GTP binding elongation factor GUF1): (potential, p 1.89e-4)
- HEXD (hexosaminidase D): (potential, p 9.28e-5)
- KIF24 (kinesin family member 24): (potential, p 7.75e-4)
- LPAR2 (lysophosphatidic acid receptor 2): (potential, p 1.75e-4)
- LRRC26 (leucine rich repeat containing 26): (potential, p 1.91e-4)
- LRRC61 (leucine rich repeat containing 61): (potential, p 5.31e-4)
- MAGOHB (mago homolog B, exon junction complex subunit): (potential, p 8.21e-4)
- MEN1 (menin 1): (potential, p 1.40e-4)
- MISP3 (MISP family member 3): (potential, p 5.83e-6)
- MKNK2 (MAPK interacting serine/threonine kinase 2): (potential, p 9.22e-4)
- MPND (MPN domain containing): (potential, p 4.11e-4)
- NCLN (nicalin): (potential, p 6.21e-4)
- NOXO1 (NADPH oxidase organizer 1): (potential, p 4.56e-4)
- NTMT1 (N-terminal Xaa-Pro-Lys N-methyltransferase 1): (potential, p 3.94e-4)
- PAQR4 (progestin and adipoQ receptor family member 4): (potential, p 4.43e-4)
- PATJ (PATJ crumbs cell polarity complex component): (potential, p 9.95e-4)
- PGGHG (protein-glucosylgalactosylhydroxylysine glucosidase): (potential, p 5.56e-4)
- PPM1J (protein phosphatase, Mg2+/Mn2+ dependent 1J): (potential, p 5.53e-4)
- PRR15L (proline rich 15 like): (potential, p 1.49e-4)
- PRR22 (proline rich 22): (potential, p 8.34e-4)
- PRR5 (proline rich 5): (potential, p 3.44e-4)
- PSD4 (pleckstrin and Sec7 domain containing 4): (potential, p 2.63e-4)
- RNF128 (ring finger protein 128): (potential, p 6.39e-4)
- SACK1G (scaffolding CK1 anchoring protein G): (potential, p 6.79e-4)
- SH3BP1 (SH3 domain binding protein 1): (potential, p 9.71e-5)
- SLC52A3 (solute carrier family 52 member 3): (potential, p 2.59e-6)
- SLCO4A1 (solute carrier organic anion transporter family member 4A1): (potential, p 6.79e-4)
- SP6 (Sp6 transcription factor): (potential, p 3.30e-4)
- STK11IP (serine/threonine kinase 11 interacting protein): (potential, p 3.03e-4)
- STRIP2 (striatin interacting protein 2): (potential, p 6.04e-4)
- SWSAP1 (SWIM-type zinc finger 7 associated protein 1): (potential, p 1.16e-4)
- TIMM29 (translocase of inner mitochondrial membrane 29): (potential, p 9.24e-5)
- TJP3 (tight junction protein 3): (potential, p 9.81e-4)
- TMEM164 (transmembrane protein 164): (potential, p 7.86e-4)
- TNFAIP2 (TNF alpha induced protein 2): (potential, p 2.36e-4)
- TRIM29 (tripartite motif containing 29): (potential, p 3.42e-4)
- WRN (WRN RecQ like helicase): (potential, p 2.46e-4)
- ZBTB3 (zinc finger and BTB domain containing 3): (potential, p 3.35e-4)
- ZBTB7A (zinc finger and BTB domain containing 7A): (potential, p 7.09e-4)
- ZNF101 (zinc finger protein 101): (potential, p 4.55e-5)
- ZNF837 (zinc finger protein 837): (potential, p 5.10e-4)
